Organism: Mus musculus
Source: Mouse Genome Informatics, Mammalian Phenotype annotations of single-gene genotypes

Genes whose perturbation gives this phenotype (22):
- 1700067K01Rik (RIKEN cDNA 1700067K01 gene): 1700067K01Rik<tm2a(KOMP)Wtsi>/1700067K01Rik<tm2a(KOMP)Wtsi>
- Adamts3 (ADAM metallopeptidase with thrombospondin type 1 motif 3): Adamts3<tm1b(KOMP)Wtsi>/Adamts3<tm1b(KOMP)Wtsi>
- Atg16l1 (autophagy related 16 like 1): Atg16l1<tm1a(EUCOMM)Wtsi>/Atg16l1<tm1a(EUCOMM)Wtsi>
- Atp11a (ATPase, class VI, type 11A): Atp11a<tm1a(KOMP)Wtsi>/Atp11a<tm1a(KOMP)Wtsi>
- B9d2 (B9 protein domain 2): B9d2<tm1a(EUCOMM)Wtsi>/B9d2<tm1a(EUCOMM)Wtsi>
- Cbx6 (chromobox 6): Cbx6<tm1a(EUCOMM)Wtsi>/Cbx6<tm1a(EUCOMM)Wtsi>
- Celf4 (CUGBP, Elav-like family member 4): Celf4<tm1a(EUCOMM)Wtsi>/Celf4<tm1a(EUCOMM)Wtsi>
- Chst11 (carbohydrate sulfotransferase 11): Chst11<tm1a(KOMP)Wtsi>/Chst11<tm1a(KOMP)Wtsi>
- Chtop (chromatin target of PRMT1): Chtop<tm1a(EUCOMM)Wtsi>/Chtop<tm1a(EUCOMM)Wtsi>
- Cmip (c-Maf inducing protein): Cmip<tm1a(EUCOMM)Wtsi>/Cmip<tm1a(EUCOMM)Wtsi>
- Crim1 (cysteine rich transmembrane BMP regulator 1): Crim1<em1(IMPC)Wtsi>/Crim1<em1(IMPC)Wtsi>
- H13 (histocompatibility 13): H13<tm1b(KOMP)Wtsi>/H13<tm1b(KOMP)Wtsi>
- Nxn (nucleoredoxin): Nxn<tm1b(EUCOMM)Wtsi>/Nxn<tm1b(EUCOMM)Wtsi>
- Prmt7 (protein arginine N-methyltransferase 7): Prmt7<tm1a(EUCOMM)Wtsi>/Prmt7<tm1a(EUCOMM)Wtsi>
- Prrc2b (proline-rich coiled-coil 2B): Prrc2b<tm1a(EUCOMM)Wtsi>/Prrc2b<tm1a(EUCOMM)Wtsi>
- Rala (Ras like proto-oncogene A): Rala<tm1a(EUCOMM)Wtsi>/Rala<tm1a(EUCOMM)Wtsi>
- Setd5 (SET domain containing 5): Setd5<tm1a(EUCOMM)Wtsi>/Setd5<+>
- Sh3pxd2a (SH3 and PX domains 2A): Sh3pxd2a<tm1b(EUCOMM)Wtsi>/Sh3pxd2a<tm1b(EUCOMM)Wtsi>
- Slc25a20 (solute carrier family 25 (mitochondrial carnitine/acylcarnitine translocase), member 20): Slc25a20<tm1a(EUCOMM)Wtsi>/Slc25a20<tm1a(EUCOMM)Wtsi>
- Traf6 (TNF receptor-associated factor 6): Traf6<tm2a(EUCOMM)Wtsi>/Traf6<tm2a(EUCOMM)Wtsi>
- Xpnpep1 (X-prolyl aminopeptidase (aminopeptidase P) 1, soluble): Xpnpep1<tm1a(KOMP)Wtsi>/Xpnpep1<tm1a(KOMP)Wtsi>
- Zmynd11 (zinc finger, MYND domain containing 11): Zmynd11<em1(IMPC)Wtsi>/Zmynd11<em1(IMPC)Wtsi>

Phenotype: abnormal vitelline vein topology
abnormal position of the paired veins that carry blood from the yolk sac back to the embryo
Identifier: MP:0013986
Parent terms: is a abnormal vitelline vein morphology
